Potato leafroll virus (STRAIN WAGENINGEN): curated Gene Ontology annotations
Source: UniProt-GOA
Evidence codes: ISS sequence or structural similarity

host cell Golgi apparatus (cellular component, GO:0044177)
- ORF4 (Movement protein P17): located in, ISS

host cell mitochondrial outer membrane (cellular component, GO:0044193)
- ORF4: located in, ISS

host cell periplasmic space (cellular component, GO:0044229)
- ORF3/ORF5 (Readthrough protein P3-RTD): located in, ISS
